# HOXB8 (homeobox B8)

Organism: Homo sapiens
Source: ChEA3 tissue library, other lower GI
Content: genes co-expressed with the factor in samples of this tissue

Co-expressed genes (300):
DLX5, CYB561, HOXB6, HOXB7, SLC25A35, MSX1, HID1, DMKN, FAM174B, AP1M2, RNF183, DLX6, UCP2, LARGE2, ARHGAP8, NPDC1, SYNE4, SMIM22, CITED4, RIIAD1, PLPP2, NAPSB, CAPS, SPA17, SVIP,
CFAP276, CUEDC1, WFDC2, SYNGR2, BICDL2, NOXA1, SH3GLB2, FOXA2, HOXB4, PRR34, NHERF2, PLCB4, MUC1, DYDC2, ICA1, LIMS4, FOXJ1, CFAP65, CRACR2B, OFD1, SFTA2, PIR, CFAP141, CCNO, ORMDL2,
TSTD1, ELAPOR1, TUBB4B, DNAJC15, RNASET2, MFSD2A, SOX17, PSENEN, ARRDC1, ANKRD37, KRTCAP3, SERINC2, CIMIP1, CDK2AP2, ERLN, RSPH1, ESRP2, CNKSR1, CIMAP3, GMPR, PRRG2, RAB25, LRRIQ1, EFCAB12, KCNC3,
HOATZ, SPEF1, CRIP2, HOXB5, CFAP126, SPOUT1, ASRGL1, MAGIX, TMC4, DRC1, GJB1, NQO1, CFAP144, VAMP8, CFAP45, PIERCE1, DNAI2, MGST2, PAX2, CAPSL, DRC12, WWC1, HOXB3, DNAJB13, ZDHHC12,
RP11-231C14.4, CCDC78, HMGB3, OCIAD2, ZMYND10, TMSB10, LRRC46, MORN5, EML2, ILDR1, ROPN1L, ZMYND8, TMEM190, TEKT1, PAK6, ECI1, B3GALT4, STXBP2, TMEM101, CFAP77, ARSD, RP11-569D9.5, DNALI1, CIMIP2B, RORC,
SEC11C, CIMIP6, ARMC3, TSPAN1, SDF2L1, EPS8L1, HSF4, S100A11, PRAME, KDF1, RASSF7, TPD52L1, ERLEC1, RP11-467J12.4, DRC3, GGA1, C11orf52, SYTL3, RHPN1, LRRC71, PCBD1, EME1, CFAP251, H2AC19, HES1,
CCDC170, GPT2, MAGI1, SAXO4, TLCD1, TMEM63A, MT-CYB, ARFIP2, PHYHD1, SPMIP6, DRC9, HDHD3, CCDC17, FBXL8, STX19, TMEM134, PCP2, ZNF528, HMGN1P38, PITPNM3, LRG1, POU5F1B, GPAA1P1, RAB4B, CYB5A,
WDR38, RHEX, AFMID, SPAG17, CDHR4, WDR93, NPIPB3, ADAMTS6, RP3-454G6.2, TPPP3, DHRS7B, MAPK15, IFT54, IFI27, LIMS3, SFN, CKMT2, CMTM7, COX17, SULT2B1, LRRC8E, CFAP161, MORN2, ID2, KIF27,
ATP5F1E, TM4SF1, CFAP299, COA8, ABCA7, TEKT2, ODAD4, LDHD, DACT2, FHAD1, C6orf118, CASTOR1, CETN2, CFAP90, CIMAP1B, CCDC24, CFAP298, SRRM1, NEIL1, KLHDC9, DMTN, IL20RA, CCDC33, LLGL2, TSNAXIP1,
GAS2L2, RRAD, LRTOMT, BASP1P1, AP1S3, ACOT4, LYPLA2, NDUFA7, TEKT4, CRB3, LARP1B, GMNN, GPAA1P2, SPAG4, CCDC191, NALF2, PLA2G4B, PTPN6, CCDC146, HEY2, ANKRD66, CFAP57, NME7, FAM81B, DYNC2I1,
AKAP14, KLK11, SLC25A39, ZSWIM4, PTMA, CFAP157, ADARB2, RINL, TUBA4B, CREB3L1, GOLGA2, KCNG1, IGHMBP2, C10orf95, CARS2, VWA3B, SPAG8, OCEL1, SOX7, CFAP53, ZNF321P, TMEM141, ARL4C, PFDN6, CABYR,
RASAL1, NEK8, SNTN, MTFP1, ZRSR2, AC006978.6, BICDL1, DNAAF4, PPP1R13L, RPS19P1, PROM2, TCEA3, SMARCA4, PLEKHB1, ABRACL, BSPRY, CFAP100, DENND6B, CORO1B, GMPPB, GTF3C6, PPM1G, ENTREP1, NOL3, MRI1
